Organism: Homo sapiens
Source: ChEA3 tissue library, retina
Content: genes co-expressed with the factor in samples of this tissue

Co-expressed genes (300):
CLXN, NPAS4, TSHR, LMO3, DPP10, RNF183, PLPPR4, GSG1, SMTNL2, NPHS1, MCC, THRB, ITGA2B, OLIG3, SSTR2, DCAF4L1, KCNK3, RSL24D1P1, OLIG1, PLPPR5, TDRD9, SRRM4, ARHGEF25, LRRC4, COX5BP2,
CHRNA1, SEC61A2, MTCO3P30, DLK1, RSKR, RIC3, DNAJC12, KLHDC8A, SLC6A18, EPHA10, RP11-366M4.14, CCDC196, CIMIP2C, ANKRD55, AMBN, RP11-134E15.1, SLC6A5, MRPS31P5, ARID3B, MTATP6P15, RPS6KL1, CKMT1A, STRADB, TMEM132B, SYCP2L,
FMO8P, BEND4, RIIAD1, KARS1P2, TNXA, IRX1P1, MXD1, VXN, RBP4, PCDHA1, RP11-213G2.1, MARK3, RP11-592H6.3, RP11-393M18.5, CIB4, CARMIL3, ABCC8, SCG3, DNAJC5G, MTATP6P30, NR5A1, MMD2, ZDHHC22, RP11-361A23.2, FMO6P,
INHBC, ROBO2, AC006499.7, CHODL, PRSS3P4, RP11-296O14.2, RP11-707E21.1, UCP3, FLT1P1, OR2H2, GPR50, RP11-325K19.2, AC026369.1, C1orf162, ORM2, RP11-327P2.7, EPHA7, NPFF, PRPF38A, CCDC60, NEUROD6, EPC1, ADCY2, CXCL13, GLCCI1,
FOXG1, RIMBP2, SYK, RNF8, TSPO2, FAM163A, RP11-690C23.3, NEUROD1, RP11-193I22.2, RP11-517P14.7, RPL30P7, TIMM9P1, GABBR2, GLRA4, LIN28B, ST8SIA1, SAP18P2, EIF2B4, AP3B2, RP11-637O19.3, DNAL1, AC008074.1, ALKBH8, AC006466.5, GRK3,
KDM3A, AC018641.7, RP11-88I21.1, SEMA3G, MTND5P40, FAM234B, RP11-383G6.4, GPR84, MTCO1P15, AF038458.4, AC062022.1, UROC1, GUCY1A2, ZNF589, RP11-285A15.1, CERKL, TTC8, KLKB1, SLITRK1, LAG3, CCDC181, TUBGCP4, MTX3, DNAJC2, VPS36,
RPSAP37, TMEM132E, RP4-591B8.3, OARD1, SLC6A11, C9orf153, GRIK3, SH2D3C, RSRC2, SENP2, ZNG1B, DZIP3, GS1-124K5.8, OTP, PTGER3, RP11-83M16.4, RP11-281O15.5, CATSPER2, KHDC4, RIOX2, RP1-13D10.3, AC104304.4, RCOR2, PRAMEF9, AL365181.1,
RP11-44F21.4, AC009487.6, SLC22A23, KIRREL2, GPRIN3, RP3-366N23.4, RGPD2, RP11-6L6.2, LBP, CENPUP1, KRT8P30, RP11-132J14.3, SHISAL2B, RIPPLY2, ARID4A, RP11-384C12.1, NIPAL2, SDHCP4, CR392000.1, STRCP1, RP5-1106H14.1, ZHX1, CTD-2007F2.1, KCNH6, ART4,
DBX1, IQCB1, TRIM51CP, RP11-467I20.4, RP5-994D16.11, TRIM60P17, ZNG1A, FMO7P, ODR4, RP5-967N21.2, GNG4, PLCB2, CNGA3, CNTNAP2, PCDHA6, POU3F4, HOXB1, PRSS44P, HMGB3P3, TRDV2, DDX18, KDM7A, MTND1P36, RP11-83M16.3, INTS10,
CAPN8, CELF3, RASA4CP, LY6G5B, CALN1, NEUROG1, BMS1P11, GPR62, KCNQ5, PROK1, RP11-119H12.5, AC243790.1, IGSF1, ASIC4, HLA-DPA3, GNG8, INSM1, VWC2L, EIF2S2P5, LILRB2, RAC1P1, CBR4, LRRTM4, USP30, PCDHA3,
HJV, RP11-18B3.3, RXRG, GRM6, ZNG1F, MCCC1, SPAAR, RP4-668E10.2, SLC22A7, GNAI3, ZNF195, DNAJB5, CTD-2501O3.2, CLC, PAICSP1, DNAJC17, FBXL20, MAP3K19, PLP1, CCDC141, RAB39A, IGKV2D-24, HRC, H2BC1, RP11-638D14.1,
NKAPD1, CLK4, NTS, PAX4, TRBV21OR9-2, OACYLP, CKMT1B, ZNF639, CNN2P10, RP11-310A13.2, CNTN1, IGFBPL1, RP11-10A2.1, IGLVIV-59, PDK1, RND2, TRIM9, RP11-37O16.8, SMIM8, ACSM6, DCAF5, SAXO2, LRCH1, PPM1L, POTEF

Transcription factor: PAX7 (paired box 7)
